Pathway: Disopyramide Action Pathway
Species: Mus musculus
Database: SMPDB, Enrichment Map gene sets
Identifier: SMP0000325
Note: members projected from human orthologs

Genes (40):
Kcnj5, Abcc9, Hcn4, Sntb1, Abcc8, Kcne1, Atp1a3, Snta1, Atp1b1, Kcnj3, Cacna1h, Prkar1a, Ryr2, Atp1a1, Kcnj4, Kcnd3, Adrb1, Kcnq1, Scn5a, Atp1b3, Kcnj2, Kcnj8, Sntb2, Kcna5, Cacna1g,
Kcne2, Atp2a2, Prkaca, Slc8a1, Cacnb1, Dlg1, Atp1a2, Cacna1c, Cacna2d2, Kcnk1, Kcnh2, Atp1b2, Chrm2, Kcnj11, Tpm2
